# catecholaminergic polymorphic ventricular tachycardia 2

Organism: Danio rerio
Source: Alliance of Genome Resources disease annotations
Evidence codes: IEA electronic annotation

A catecholaminergic polymorphic ventricular tachycardia that is characterized by autosomal recessive inheritance and has material basis in homozygous or compound heterozygous mutation in the CASQ2 gene on chromosome 1p13.

Associated genes (1):
- casq2 (calsequestrin 2): implicated via orthology, IEA based on CASQ2 (Hsa), Casq2 (Mmu)

Identifier: DOID:0060676
Synonyms: CPVT2; CVPT2; ventricular tachycardia, stress-induced polymorphic 2; VTSIP2
Parent terms: is a catecholaminergic polymorphic ventricular tachycardia
